positive regulation of lipid storage
Homo sapiens, Gene Ontology annotations

Any process that increases the rate, frequency or extent of lipid storage. Lipid storage is the accumulation and maintenance in cells or tissues of lipids, compounds soluble in organic solvents but insoluble or sparingly soluble in aqueous solvents. Lipid reserves can be accumulated during early developmental stages for mobilization and utilization at later stages of development.

Identifier: GO:0010884
Parent terms: is a regulation of lipid storage; is a positive regulation of cellular process; is a positive regulation of lipid localization
Regulates: positively regulates lipid storage
Child terms with annotated genes: positive regulation of cholesterol storage (8); positive regulation of triglyceride storage (3)
Aspect: biological process
Evidence codes: IDA direct assay; IEA electronic annotation; IGI genetic interaction; IMP mutant phenotype; ISS sequence or structural similarity; TAS traceable author statement

Genes annotated directly (14):
- ACACB (acetyl-CoA carboxylase beta): involved in, IEA
- APOB (apolipoprotein B): involved in, IDA PMID:18322245
- C3 (complement C3): involved in, IDA PMID:9555951
- HILPDA (hypoxia inducible lipid droplet associated): involved in, IDA PMID:20624928; IEA
- IKBKE (inhibitor of nuclear factor kappa B kinase subunit epsilon): involved in, ISS; IEA
- LPL (lipoprotein lipase): involved in, TAS (occurs in macrophage) PMID:24608080
- MIR10B (microRNA 10b): acts upstream of, IMP (occurs in hepatocyte) PMID:19780876
- MIR34A (microRNA 34a): acts upstream of, IMP (occurs in hepatocyte) PMID:26330104
- NFKB1 (nuclear factor kappa B subunit 1): acts upstream of, IGI with NFKBIA (part of positive regulation of macrophage derived foam cell differentiation) PMID:16938301
- PLA2G10 (phospholipase A2 group X): involved in, IMP PMID:18511424
- PLIN5 (perilipin 5): involved in, ISS; IEA
- TAOK3 (TAO kinase 3): involved in, IMP PMID:34634521
- VSTM2A (V-set and transmembrane domain containing 2A): involved in, IMP PMID:28052263
- ZC3H12A (zinc finger CCCH-type containing 12A): involved in, IDA PMID:22739135; IEA

Further genes annotated to more specific terms (8):
- CD36 (CD36 molecule (CD36 blood group))
- EHD1 (EH domain containing 1)
- MIR144 (microRNA 144)
- MSR1 (macrophage scavenger receptor 1)
- PLIN2 (perilipin 2)
- PLIN3 (perilipin 3)
- SCARB1 (scavenger receptor class B member 1)
- SREBF2 (sterol regulatory element binding transcription factor 2)
